Curated Gene Ontology annotations of one organism
Evidence codes: ISS sequence or structural similarity

GTPase activity (molecular function, GO:0003924)
- TUBA (Tubulin alpha chain): enables, ISS

peptidyl-prolyl cis-trans isomerase activity (molecular function, GO:0003755)
- P84343 (Peptidyl-prolyl cis-trans isomerase): enables, ISS

Organism: Neospora caninum
